# Flt-3 Inhibitor II

Organism: Homo sapiens
Source: DSigDB
Evidence: kinase inhibitor profiling, RBC panel

Targets (6):
- FLT3 (fms related receptor tyrosine kinase 3): 3.53% of control activity at 0.5uM
- MAP4K4 (mitogen-activated protein kinase kinase kinase kinase 4): 6.63% of control activity at 0.5uM
- NTRK3 (neurotrophic receptor tyrosine kinase 3): 13.37% of control activity at 0.5uM
- FGR (FGR proto-oncogene, Src family tyrosine kinase): 12.73% of control activity at 0.5uM
- MINK1 (misshapen like kinase 1): 9.87% of control activity at 0.5uM
- RET (ret proto-oncogene): 8.98% of control activity at 0.5uM
